ZNF707 (zinc finger protein 707)
Homo sapiens, GTRD 20.06

Method: at least one ChIP-seq meta-cluster of the factor in the promoter, -1000 to +100 bp from the transcription start site

Bound genes (58):
LMNA, AC034229.3, ZFPM2, MIR4286, ASAH1, ENSG00000279717, ENSG00000256633, ZNF790, ENSG00000237054, ENSG00000255568, ASGR2, RBM23, RUNDC3A, ENSG00000271918, ENSG00000245281, ZNF48, OGDH, ITGA3, BRD1, RPL7AP7, STARD3, RMND5B, IGHV5-78, KIF1B, TMEM91,
RNU6-236P, ID4, MIR218-2, PIAS1, LINC02995, HSPA4, ZNF345, SACK1B, STK33, LINC02757, BRWD1, IGHV5-51, SLC8B1, COMMD10, MED13, RNU6-924P, PICART1, GDF15, MALSU1, STAT6, AC034229.2, MFN1, ENSG00000186854, LZTR1, CYP1B1-AS1,
NXPH4, ZNF503-AS1, PDE2A, KRTAP10-8, EFCAB8, ENSG00000249259, CCT6P1, ENSG00000225760
